Organism: Homo sapiens
Source: Enrichr library Rummagene transcription factors
Set type: gene sets mined from supplementary tables of open-access papers
Resource: https://rummagene.com/

Genes (23):
- HOXB9 (homeobox B9)
- RGS17 (regulator of G protein signaling 17)
- WNK1 (WNK lysine deficient protein kinase 1)
- CAPN2 (calpain 2)
- MARCO (macrophage receptor with collagenous structure)
- SLC19A1 (solute carrier family 19 member 1)
- GLDN (gliomedin)
- RHOQ (ras homolog family member Q)
- CTNNA1 (catenin alpha 1)
- SLX4 (SLX4 structure-specific endonuclease subunit)
- UBE3B (ubiquitin protein ligase E3B)
- PRDM1 (PR/SET domain 1)
- PEX6 (peroxisomal biogenesis factor 6)
- SIM1 (SIM bHLH transcription factor 1)
- PRRC2A (proline rich coiled-coil 2A)
- LIMD2 (LIM domain containing 2)
- VWA7 (von Willebrand factor A domain containing 7)
- NAV2 (neuron navigator 2)
- GNA12 (G protein subunit alpha 12)
- SH3BGRL3 (SH3 domain binding glutamate rich protein like 3)
- TRAF2 (TNF receptor associated factor 2)
- NCKAP5 (NCK associated protein 5)
- YDJC (YdjC chitooligosaccharide deacetylase homolog)

Set: PMC10185556-41467 2023 38439 MOESM3 ESM.xlsx-ST19 MR Results-Associated Target Gene NR3C2
Study: PMC10185556
